GO term: regulation of circadian sleep/wake cycle
Species: Macaca mulatta
Database: Gene Ontology annotations
Description: Any process that modulates the frequency, rate or extent of the circadian sleep/wake cycle.
Identifier: GO:0042749
Parent terms: is a regulation of circadian rhythm; is a regulation of behavior
Regulates: regulates circadian sleep/wake cycle
Child terms with annotated genes: regulation of circadian sleep/wake cycle, wakefulness (2); regulation of circadian sleep/wake cycle, sleep (6)
Aspect: biological process
Evidence codes: IEA electronic annotation

Genes annotated directly (1):
- NR1D1 (nuclear receptor subfamily 1 group D member 1): involved in, IEA

Further genes annotated to more specific terms (8):
ADA ADRB1 FXR1 HCRTR2 KCNA2 NLGN1 PER3 PTGDS
